laminin-10 complex (GO:0043259)
Rattus norvegicus, miEAA, GO Annotations indirect mature

microRNAs (1):
rno-miR-124-3p
